Organism: Homo sapiens
Source: miEAA, NPInter mature

microRNAs (11):
- hsa-miR-100-5p
- hsa-miR-106b-3p
- hsa-miR-142-3p
- hsa-miR-200b-5p
- hsa-miR-200c-3p
- hsa-miR-221-3p
- hsa-miR-340-5p
- hsa-miR-429
- hsa-miR-5590-3p
- hsa-miR-615-3p
- hsa-miR-652-3p

microRNA set: RPL21
